Regulon: AT1G72740 binding targets (part 1 of 2)
Species: Arabidopsis thaliana
Database: Plant Cistrome DAP-seq (O'Malley et al. 2016)
Family: MYBrelated
Product: Homeodomain-like/winged-helix DNA-binding family protein
GEO sample: GSM1925491
Assay: DAP-seq on PCR-amplified, unmethylated leaf genomic DNA
Peaks: 17802
Target rule: peak summit from 1,000 bp upstream to 200 bp downstream of the gene start

Genes with a peak near their start (5936):
4CL8, 5PTase12, A/N-InvA, A7, AAC1, AAE16, AAE18, AAP2, ABA1, ABCA7, ABCB15, ABCB16, ABCB20, ABCB22, ABCB25, ABCB26, ABCB4, ABCE3, ABCF1, ABCF2, ABCG12, ABCG26, ABCG28, ABCI1, ABCI15,
ABCI21, ABCI9, ABO1, ACA3, ACA8, ACA9, ACBP1, ACBP2, ACBP4, ACD1-LIKE, ACDO1, ACHT3, ACS5, ACS9, ACX2, ADA2A, ADC2, ADK, ADS1, ADSS, ADT1, ADT6, AGC1.5, AGD6, AGL105,
AGL12, AGL13, AGL14, AGL15, AGL17, AGL18, AGL21, AGL24, AGL30, AGL33, AGL49, AGL52, AGL55, AGL56, AGL65, AGL67, AGL71, AGL77, AGL78, AGL79, AGL81, AGL94, AGL98, AGL99, AGO4,
AGO6, AGO9, AGP15, AHA10, AHBP-1B, AHL18, AHL19, AHL20, AHL22, AIB, AIL5, AIP3, AKR4C11, AL7, ALAAT2, ALB3, ALB4, ALDH12A1, ALE2, ALG12, ALMT1, ALPHA-SNAP1, ALY1, ALY4, AMS,
AMSH1, AMSH3, AMT1;5, ANAC026, ANK, ANL2, ANNAT3, ANX2, AOP3, AOX1B, AOX2, APA1, APC2, APC4, APD2, APE2, APG10, APG2, APG5, APG8A, APK4, APM1, APPB1, APRL5, APT1,
APTX, APX1, APX3, ARAC1, ARAC5, ARF19, ARF3, ARF6, ARI11, ARI7, ARI9, ARO1, ARO4, ARP2, ARP5, ARP7, ARPC1B, ARPC4, ARSK1, ARV1, AS2, ASB1, ASE3, ASF1B, ASG2,
ASG4, ASHH3, ASHR2, ASIL1, ASIL2, ASL1, ASN2, ASP4, AT-IE, At17.1, AT1G01130, AT1G01150, AT1G01453, AT1G01570, AT1G01670, AT1G01930, AT1G02380, AT1G02480, AT1G02740, AT1G02816, AT1G02830, AT1G02870, AT1G03010, AT1G03020, AT1G03022,
AT1G03150, AT1G03340, AT1G03370, AT1G03495, AT1G03502, AT1G03506, AT1G03540, AT1G03687, AT1G03710, AT1G03720, AT1G03743, AT1G03746, AT1G03810, AT1G03935, AT1G03960, AT1G04030, AT1G04090, AT1G04200, AT1G04210, AT1G04300, AT1G04340, AT1G04350, AT1G04390, AT1G04790, AT1G04800,
AT1G04810, AT1G04830, AT1G04890, AT1G04900, AT1G05060, AT1G05070, AT1G05080, AT1G05085, AT1G05120, AT1G05210, AT1G05350, AT1G05510, AT1G05520, AT1G05615, AT1G05700, AT1G05720, AT1G05730, AT1G05740, AT1G05860, AT1G05894, AT1G05920, AT1G05925, AT1G05950, AT1G06000, AT1G06010,
AT1G06149, AT1G06200, AT1G06240, AT1G06380, AT1G06440, AT1G06450, AT1G06475, AT1G06645, AT1G06650, AT1G06710, AT1G06730, AT1G06810, AT1G06830, AT1G06923, AT1G06925, AT1G07020, AT1G07135, AT1G07160, AT1G07170, AT1G07175, AT1G07300, AT1G07440, AT1G07500, AT1G07700, AT1G07705,
AT1G07760, AT1G07795, AT1G07860, AT1G07885, AT1G07920, AT1G07930, AT1G07940, AT1G07990, AT1G08040, AT1G08120, AT1G08270, AT1G08280, AT1G08350, AT1G08360, AT1G08400, AT1G08410, AT1G08580, AT1G08610, AT1G08670, AT1G08790, AT1G09060, AT1G09170, AT1G09470, AT1G09480, AT1G09520,
AT1G09550, AT1G09590, AT1G09620, AT1G09665, AT1G09690, AT1G09800, AT1G09812, AT1G09820, AT1G09880, AT1G09900, AT1G09980, AT1G10300, AT1G10385, AT1G10440, AT1G10490, AT1G10750, AT1G10980, AT1G11100, AT1G11110, AT1G11240, AT1G11280, AT1G11380, AT1G11470, AT1G11510, AT1G11520,
AT1G11608, AT1G11620, AT1G11630, AT1G11684, AT1G11700, AT1G11710, AT1G11785, AT1G11810, AT1G11915, AT1G11920, AT1G11990, AT1G12015, AT1G12030, AT1G12100, AT1G12230, AT1G12423, AT1G12490, AT1G12620, AT1G12630, AT1G12663, AT1G12760, AT1G12830, AT1G12960, AT1G13000, AT1G13010,
AT1G13030, AT1G13040, AT1G13160, AT1G13350, AT1G13520, AT1G13630, AT1G13640, AT1G13650, AT1G13730, AT1G13760, AT1G13780, AT1G13850, AT1G14120, AT1G14180, AT1G14300, AT1G14310, AT1G14315, AT1G14430, AT1G14450, AT1G14455, AT1G14490, AT1G14600, AT1G14630, AT1G14680, AT1G14688,
AT1G14710, AT1G14950, AT1G15002, AT1G15010, AT1G15250, AT1G15260, AT1G15270, AT1G15280, AT1G15370, AT1G15415, AT1G15450, AT1G15600, AT1G15680, AT1G15730, AT1G15740, AT1G15800, AT1G15810, AT1G15860, AT1G15870, AT1G15930, AT1G16000, AT1G16520, AT1G16635, AT1G16640, AT1G16800,
AT1G16810, AT1G16905, AT1G17010, AT1G17130, AT1G17200, AT1G17400, AT1G17430, AT1G17450, AT1G17630, AT1G17780, AT1G17790, AT1G17930, AT1G18415, AT1G18430, AT1G18440, AT1G18540, AT1G18550, AT1G18735, AT1G18745, AT1G18850, AT1G18950, AT1G18990, AT1G19025, AT1G19240, AT1G19373,
AT1G19376, AT1G19394, AT1G19396, AT1G19397, AT1G19470, AT1G19620, AT1G19680, AT1G19710, AT1G19740, AT1G19835, AT1G19860, AT1G19930, AT1G19970, AT1G19990, AT1G20015, AT1G20100, AT1G20110, AT1G20150, AT1G20220, AT1G20290, AT1G20310, AT1G20370, AT1G20515, AT1G20520, AT1G20580,
AT1G20670, AT1G20680, AT1G20720, AT1G20730, AT1G20750, AT1G20760, AT1G20790, AT1G20800, AT1G20810, AT1G20823, AT1G20880, AT1G20940, AT1G20950, AT1G20990, AT1G21090, AT1G21160, AT1G21327, AT1G21440, AT1G21470, AT1G21530, AT1G21560, AT1G21738, AT1G21740, AT1G21770, AT1G21790,
AT1G21960, AT1G22010, AT1G22060, AT1G22080, AT1G22140, AT1G22180, AT1G22230, AT1G22290, AT1G22630, AT1G22850, AT1G22860, AT1G22950, AT1G22980, AT1G23000, AT1G23100, AT1G23160, AT1G23280, AT1G23410, AT1G23560, AT1G23680, AT1G23724, AT1G23780, AT1G24040, AT1G24068, AT1G24080,
AT1G24090, AT1G24130, AT1G24147, AT1G24159, AT1G24210, AT1G24220, AT1G24230, AT1G24240, AT1G24480, AT1G24510, AT1G24650, AT1G25360, AT1G25375, AT1G25422, AT1G25460, AT1G25510, AT1G25520, AT1G26300, AT1G26370, AT1G26460, AT1G26470, AT1G26510, AT1G26515, AT1G26520, AT1G26540,
AT1G26550, AT1G26665, AT1G26750, AT1G26797, AT1G26798, AT1G26880, AT1G26890, AT1G26920, AT1G26940, AT1G27040, AT1G27060, AT1G27135, AT1G27150, AT1G27250, AT1G27280, AT1G27300, AT1G27435, AT1G27490, AT1G27550, AT1G27695, AT1G28090, AT1G28100, AT1G28250, AT1G28305, AT1G28306,
AT1G28307, AT1G28500, AT1G28695, AT1G28700, AT1G28760, AT1G28815, AT1G29040, AT1G29060, AT1G29250, AT1G29320, AT1G29418, AT1G29460, AT1G29465, AT1G29480, AT1G29560, AT1G29630, AT1G29640, AT1G29660, AT1G29670, AT1G29700, AT1G29710, AT1G29720, AT1G29870, AT1G29965, AT1G30240,
AT1G30300, AT1G30350, AT1G30440, AT1G30470, AT1G30475, AT1G30580, AT1G30660, AT1G30690, AT1G30710, AT1G30780, AT1G30790, AT1G30795, AT1G30880, AT1G30890, AT1G30925, AT1G31150, AT1G31370, AT1G31400, AT1G31520, AT1G31530, AT1G31620, AT1G31760, AT1G31835, AT1G31840, AT1G31870,
AT1G32090, AT1G32120, AT1G32140, AT1G32375, AT1G32385, AT1G32530, AT1G32580, AT1G32610, AT1G32620, AT1G32630, AT1G32650, AT1G32660, AT1G32720, AT1G32740, AT1G32810, AT1G32928, AT1G33030, AT1G33270, AT1G33680, AT1G33760, AT1G33770, AT1G33870, AT1G33900, AT1G33910, AT1G33970,
AT1G34030, AT1G34392, AT1G34418, AT1G34480, AT1G34560, AT1G34575, AT1G34770, AT1G35170, AT1G35220, AT1G35400, AT1G35545, AT1G35614, AT1G35617, AT1G35830, AT1G35900, AT1G36020, AT1G36070, AT1G36230, AT1G36240, AT1G36280, AT1G36310, AT1G36745, AT1G36756, AT1G36922, AT1G36950,
AT1G36970, AT1G36992, AT1G37007, AT1G37010, AT1G40083, AT1G40390, AT1G41875, AT1G41880, AT1G41920, AT1G42440, AT1G42710, AT1G42980, AT1G43005, AT1G43140, AT1G43580, AT1G43770, AT1G43810, AT1G43910, AT1G44080, AT1G44191, AT1G44414, AT1G44478, AT1G44674, AT1G44740, AT1G44770,
AT1G44890, AT1G45063, AT1G45110, AT1G45165, AT1G45207, AT1G45248, AT1G46696, AT1G47400, AT1G47497, AT1G47578, AT1G47610, AT1G47765, AT1G47790, AT1G47800, AT1G47813, AT1G47940, AT1G48040, AT1G48090, AT1G48095, AT1G48160, AT1G48180, AT1G48190, AT1G48195, AT1G48200, AT1G48220,
AT1G48390, AT1G48400, AT1G48430, AT1G48450, AT1G48460, AT1G48550, AT1G48560, AT1G48598, AT1G48830, AT1G48840, AT1G48900, AT1G48980, AT1G49100, AT1G49140, AT1G49150, AT1G49250, AT1G49280, AT1G49405, AT1G49580, AT1G49590, AT1G49840, AT1G49900, AT1G49920, AT1G49930, AT1G50040,
AT1G50070, AT1G50270, AT1G50350, AT1G50390, AT1G50410, AT1G50450, AT1G50570, AT1G50575, AT1G50580, AT1G50620, AT1G50659, AT1G50680, AT1G50690, AT1G50740, AT1G50750, AT1G50880, AT1G50890, AT1G50910, AT1G50920, AT1G51035, AT1G51055, AT1G51080, AT1G51172, AT1G51440, AT1G51538,
AT1G51540, AT1G51670, AT1G51730, AT1G51790, AT1G51970, AT1G51980, AT1G52300, AT1G52440, AT1G52490, AT1G52590, AT1G52615, AT1G52618, AT1G52680, AT1G52820, AT1G52990, AT1G53023, AT1G53120, AT1G53200, AT1G53260, AT1G53325, AT1G53330, AT1G53360, AT1G53530, AT1G53541, AT1G53542,
AT1G53543, AT1G53550, AT1G53645, AT1G53710, AT1G53790, AT1G53800, AT1G53815, AT1G53820, AT1G54217, AT1G54290, AT1G54300, AT1G54550, AT1G54610, AT1G54640, AT1G54890, AT1G55030, AT1G55040, AT1G55070, AT1G55090, AT1G55152, AT1G55200, AT1G55450, AT1G55460, AT1G55590, AT1G55615,
AT1G55805, AT1G55820, AT1G55830, AT1G55928, AT1G55950, AT1G56030, AT1G56220, AT1G56310, AT1G56385, AT1G56555, AT1G56610, AT1G56710, AT1G56730, AT1G56740, AT1G57630, AT1G57660, AT1G57690, AT1G57830, AT1G57850, AT1G57860, AT1G57980, AT1G58037, AT1G58090, AT1G58220, AT1G58225,
AT1G58390, AT1G59453, AT1G59535, AT1G59550, AT1G59690, AT1G59722, AT1G59790, AT1G59950, AT1G60070, AT1G60360, AT1G60370, AT1G60400, AT1G60410, AT1G60640, AT1G60670, AT1G60680, AT1G60900, AT1G60995, AT1G61020, AT1G61080, AT1G61280, AT1G61310, AT1G61320, AT1G61540, AT1G61575,
AT1G61620, AT1G61640, AT1G61690, AT1G61730, AT1G61760, AT1G61790, AT1G61850, AT1G61880, AT1G61970, AT1G61980, AT1G61990, AT1G62085, AT1G62110, AT1G62150, AT1G62160, AT1G62170, AT1G62181, AT1G62190, AT1G62240, AT1G62410, AT1G62730, AT1G62770, AT1G63070, AT1G63080, AT1G63105,
AT1G63130, AT1G63190, AT1G63200, AT1G63205, AT1G63206, AT1G63210, AT1G63230, AT1G63535, AT1G63540, AT1G63580, AT1G63610, AT1G63630, AT1G63660, AT1G63980, AT1G64140, AT1G64142, AT1G64180, AT1G64255, AT1G64260, AT1G64355, AT1G64460, AT1G64510, AT1G64540, AT1G64563, AT1G64580,
AT1G64583, AT1G64600, AT1G64710, AT1G64880, AT1G65020, AT1G65030, AT1G65130, AT1G65140, AT1G65220, AT1G65230, AT1G65481, AT1G65483, AT1G65760, AT1G65780, AT1G65907, AT1G66100, AT1G66210, AT1G66220, AT1G66490, AT1G66510, AT1G66540, AT1G66850, AT1G66930, AT1G67120, AT1G67130,
AT1G67160, AT1G67170, AT1G67180, AT1G67210, AT1G67238, AT1G67430, AT1G67450, AT1G67455, AT1G67510, AT1G67530, AT1G67590, AT1G67620, AT1G67670, AT1G67700, AT1G67760, AT1G67950, AT1G68070, AT1G68080, AT1G68185, AT1G68300, AT1G68400, AT1G68568, AT1G68580, AT1G68660, AT1G68845,
AT1G68850, AT1G68950, AT1G68960, AT1G69060, AT1G69070, AT1G69170, AT1G69210, AT1G69250, AT1G69325, AT1G69330, AT1G69340, AT1G69420, AT1G69470, AT1G69680, AT1G70000, AT1G70050, AT1G70340, AT1G70360, AT1G70420, AT1G70505, AT1G70518, AT1G70570, AT1G70600, AT1G70640, AT1G70750,
AT1G70860, AT1G70870, AT1G70900, AT1G71080, AT1G71090, AT1G71150, AT1G71300, AT1G71320, AT1G71370, AT1G71420, AT1G71430, AT1G71691, AT1G71850, AT1G71940, AT1G71970, AT1G72030, AT1G72110, AT1G72120, AT1G72160, AT1G72350, AT1G72390, AT1G72416, AT1G72430, AT1G72550, AT1G72600,
AT1G72800, AT1G72820, AT1G72900, AT1G72960, AT1G73160, AT1G73180, AT1G73230, AT1G73240, AT1G73340, AT1G73510, AT1G73530, AT1G73620, AT1G73710, AT1G73740, AT1G73760, AT1G73770, AT1G73810, AT1G73920, AT1G73930, AT1G73970, AT1G73980, AT1G74050, AT1G74055, AT1G74060, AT1G74130,
AT1G74220, AT1G74250, AT1G74270, AT1G74280, AT1G74300, AT1G74350, AT1G74453, AT1G74456, AT1G74570, AT1G74580, AT1G74630, AT1G74640, AT1G74730, AT1G74820, AT1G75060, AT1G75200, AT1G75210, AT1G75230, AT1G75280, AT1G75335, AT1G75340, AT1G75510, AT1G75530, AT1G75580, AT1G75670,
AT1G75717, AT1G75860, AT1G75870, AT1G75960, AT1G76110, AT1G76200, AT1G76230, AT1G76250, AT1G76290, AT1G76370, AT1G76400, AT1G76550, AT1G76740, AT1G76780, AT1G76878, AT1G76940, AT1G77030, AT1G77090, AT1G77093, AT1G77122, AT1G77190, AT1G77230, AT1G77340, AT1G77350, AT1G77520,
AT1G77550, AT1G77560, AT1G77570, AT1G77620, AT1G77730, AT1G77750, AT1G77830, AT1G77840, AT1G77940, AT1G77992, AT1G78060, AT1G78172, AT1G78620, AT1G78640, At1g78690p, AT1G78810, AT1G79020, AT1G79070, AT1G79075, AT1G79090, AT1G79100, AT1G79120, AT1G79130, AT1G79150, AT1G79190,
AT1G79290, AT1G79300, AT1G79390, AT1G79470, AT1G79480, AT1G79600, AT1G79660, AT1G79950, AT1G79970, AT1G80060, AT1G80150, AT1G80200, AT1G80245, AT1G80250, AT1G80360, AT1G80550, AT1G80555, AT1G80620, AT1G80750, AT1G80810, AT1G80850, AT1G80880, AT1G80890, AT2G01010, AT2G01023,
AT2G01100, AT2G01220, AT2G01250, AT2G01300, AT2G01310, AT2G01370, AT2G01554, AT2G01740, AT2G01800, AT2G01820, AT2G02060, AT2G02290, AT2G02410, AT2G02590, AT2G02660, AT2G02730, AT2G02750, AT2G03010, AT2G03020, AT2G03110, AT2G03130, AT2G03180, AT2G03250, AT2G03330, AT2G03500,
AT2G03610, AT2G03630, AT2G03640, AT2G04034, AT2G04045, AT2G04220, AT2G04230, AT2G04235, AT2G04280, AT2G04360, AT2G04380, AT2G04390, AT2G04400, AT2G04520, AT2G04650, AT2G04680, AT2G04740, AT2G04800, AT2G04810, AT2G04840, AT2G04850, AT2G04930, AT2G05220, AT2G05632, AT2G05635,
AT2G05642, AT2G05720, AT2G05765, AT2G05803, AT2G05915, AT2G06040, AT2G06095, AT2G06420, AT2G06845, AT2G06960, AT2G07042, AT2G07280, AT2G07640, AT2G07687, AT2G08986, AT2G09795, AT2G09838, AT2G09970, AT2G09990, AT2G10340, AT2G10440, AT2G10450, AT2G10560, AT2G10602, AT2G10608,
AT2G10930, AT2G11405, AT2G11623, AT2G11626, AT2G11651, AT2G11773, AT2G11891, AT2G11910, AT2G12290, AT2G12557, AT2G12646, AT2G12875, AT2G12880, AT2G13150, AT2G13272, AT2G13450, AT2G13500, AT2G13630, AT2G14000, AT2G14247, AT2G14288, AT2G14289, AT2G14390, AT2G14460, AT2G14500,
AT2G14880, AT2G15110, AT2G15170, AT2G15270, AT2G15327, AT2G15360, AT2G15450, AT2G15610, AT2G15630, AT2G15670, AT2G15690, AT2G15900, AT2G15930, AT2G16220, AT2G16225, AT2G16250, AT2G16270, AT2G16586, AT2G16592, AT2G16660, AT2G16810, AT2G16880, AT2G16890, AT2G16940, AT2G17295,
AT2G17340, AT2G17350, AT2G17360, AT2G17410, AT2G17540, AT2G17580, AT2G17695, AT2G17710, AT2G17760, AT2G17830, AT2G17860, AT2G17960, AT2G17972, AT2G18070, AT2G18090, AT2G18110, AT2G18190, AT2G18220, AT2G18400, AT2G18410, AT2G18520, AT2G18680, AT2G18690, AT2G18720, AT2G18721,
AT2G18850, AT2G18860, AT2G18910, AT2G19080, AT2G19150, AT2G19320, AT2G19340, AT2G19360, AT2G19530, AT2G19630, AT2G19700, AT2G19710, AT2G19730, AT2G19740, AT2G19750, AT2G19780, AT2G19850, AT2G19880, AT2G19910, AT2G20110, AT2G20150, AT2G20210, AT2G20250, AT2G20280, AT2G20330,
AT2G20380, AT2G20410, AT2G20420, AT2G20480, AT2G20495, AT2G20620, AT2G20721, AT2G20722, AT2G20723, AT2G20790, AT2G20820, AT2G20921, AT2G20930, AT2G20940, AT2G20950, AT2G21090, AT2G21160, AT2G21250, AT2G21260, AT2G21300, AT2G21440, AT2G21510, AT2G21690, AT2G21700, AT2G21930,
AT2G22030, AT2G22050, AT2G22180, AT2G22230, AT2G22241, AT2G22360, AT2G22370, AT2G22400, AT2G22425, AT2G22460, AT2G22510, AT2G22520, AT2G22590, AT2G22650, AT2G22690, AT2G22720, AT2G23148, AT2G23149, AT2G23160, AT2G23348, AT2G23530, AT2G23790, AT2G23820, AT2G23890, AT2G24060,
AT2G24140, AT2G24360, AT2G24510, AT2G24545, AT2G24580, AT2G24617, AT2G24620, AT2G24680, AT2G24755, AT2G24870, AT2G24880, AT2G25050, AT2G25052, AT2G25150, AT2G25210, AT2G25250, AT2G25280, AT2G25300, AT2G25330, AT2G25355, AT2G25360, AT2G25409, AT2G25460, AT2G25500, AT2G25510,
AT2G25565, AT2G25590, AT2G25640, AT2G25650, AT2G25670, AT2G25697, AT2G25790, AT2G25910, AT2G25970, AT2G26130, AT2G26135, AT2G26160, AT2G26267, AT2G26270, AT2G26450, AT2G26470, AT2G26860, AT2G26882, AT2G26970, AT2G27060, AT2G27090, AT2G27280, AT2G27410, AT2G27480, AT2G27520,
AT2G27590, AT2G27700, AT2G27710, AT2G27720, AT2G27750, AT2G27775, AT2G27800, AT2G27950, AT2G27980, AT2G28060, AT2G28080, AT2G28090, AT2G28270, AT2G28315, AT2G28330, AT2G28540, AT2G28590, AT2G28725, AT2G28730, AT2G28870, AT2G28920, AT2G28990, AT2G29020, AT2G29030, AT2G29065,
AT2G29210, AT2G29260, AT2G29290, AT2G29300, AT2G29360, AT2G29430, AT2G29605, AT2G29654, AT2G29660, AT2G29710, AT2G29820, AT2G30115, AT2G30160, AT2G30180, AT2G30350, AT2G30380, AT2G30530, AT2G30680, AT2G30720, AT2G30730, AT2G30760, AT2G30766, AT2G30780, AT2G30830, AT2G30942,
AT2G31410, AT2G31600, AT2G31610, AT2G31690, AT2G31710, AT2G31725, AT2G31740, AT2G31990, AT2G32050, AT2G32060, AT2G32110, AT2G32179, AT2G32310, AT2G32645, AT2G32785, AT2G32795, AT2G32820, AT2G32850, AT2G32905, AT2G32910, AT2G33051, AT2G33090, AT2G33160, AT2G33190, AT2G33200,
AT2G33220, AT2G33260, AT2G33280, AT2G33300, AT2G33360, AT2G33370, AT2G33410, AT2G33550, AT2G33630, AT2G33650, AT2G33655, AT2G33660, AT2G33710, AT2G33847, AT2G33850, AT2G33950, AT2G34160, AT2G34210, AT2G34340, AT2G34355, AT2G34357, AT2G34450, AT2G34460, AT2G34480, AT2G34730,
AT2G34910, AT2G34950, AT2G34970, AT2G34990, AT2G35070, AT2G35120, AT2G35170, AT2G35208, AT2G35215, AT2G35220, AT2G35382, AT2G35384, AT2G35387, AT2G35430, AT2G35540, AT2G35612, AT2G35658, AT2G35742, AT2G35744, AT2G35747, AT2G35750, AT2G35795, AT2G35920, AT2G36110, AT2G36160,
AT2G36240, AT2G36261, AT2G36300, AT2G36480, AT2G36520, AT2G36570, AT2G36630, AT2G36632, AT2G36695, AT2G36720, AT2G36770, AT2G36854, AT2G36881, AT2G36930, AT2G36940, AT2G37030, AT2G37070, AT2G37160, AT2G37190, AT2G37195, AT2G37240, AT2G37310, AT2G37400, AT2G37435, AT2G37478,
AT2G37480, AT2G37500, AT2G37520, AT2G37530, AT2G37890, AT2G37910, AT2G38150, AT2G38180, AT2G38300, AT2G38330, AT2G38390, AT2G38590, AT2G38710, AT2G38790, AT2G38820, AT2G38920, AT2G38970, AT2G38995, AT2G39110, AT2G39170, AT2G39240, AT2G39260, AT2G39270, AT2G39320, AT2G39360,
AT2G39390, AT2G39400, AT2G39410, AT2G39430, AT2G39440, AT2G39490, AT2G39500, AT2G39590, AT2G39600, AT2G39610, AT2G39690, AT2G39710, AT2G40010, AT2G40020, AT2G40070, AT2G40085, AT2G40116, AT2G40205, AT2G40290, AT2G40360, AT2G40430, AT2G40450, AT2G40510, AT2G40590, AT2G40802,
AT2G40860, AT2G40910, AT2G40925, AT2G40935, AT2G40980, AT2G40990, AT2G41000, AT2G41120, AT2G41130, AT2G41150, AT2G41170, AT2G41178, AT2G41415, AT2G41445, AT2G41470, AT2G41473, AT2G41475, AT2G41590, AT2G41610, AT2G41650, AT2G41710, AT2G41770, AT2G41780, AT2G41840, AT2G41870,
AT2G41945, AT2G41950, AT2G42060, AT2G42100, AT2G42140, AT2G42220, AT2G42247, AT2G42310, AT2G42330, AT2G42460, AT2G42510, AT2G42520, AT2G42550, AT2G42650, AT2G42670, AT2G42720, AT2G42730, AT2G43090, AT2G43110, AT2G43137, AT2G43140, AT2G43210, AT2G43250, AT2G43270, AT2G43280,
AT2G43300, AT2G43310, AT2G43460, AT2G43620, AT2G43630, AT2G43640, AT2G43660, AT2G43670, AT2G43745, AT2G43770, AT2G43960, AT2G44020, AT2G44030, AT2G44140, AT2G44198, AT2G44320, AT2G44330, AT2G44420, AT2G44430, AT2G44660, AT2G44710, AT2G44820, AT2G44830, AT2G44860, AT2G44870,
AT2G44940, AT2G45135, AT2G45161, AT2G45220, AT2G45406, AT2G45700, AT2G45710, AT2G45780, AT2G45860, AT2G45870, AT2G45940, AT2G46192, AT2G46230, AT2G46300, AT2G46380, AT2G46493, AT2G46520, AT2G46550, AT2G46995, AT2G47100, AT2G47200, AT2G47210, AT2G47440, AT2G47530, AT2G47570,
AT2G47610, AT2G47670, AT2G47720, AT2G47780, AT2G47790, AT2G47830, AT2G47890, AT2G48090, AT2G48100, AT2G48160, AT3G01010, AT3G01015, AT3G01160, AT3G01170, AT3G01270, AT3G01311, AT3G01313, AT3G01316, AT3G01322, AT3G01323, AT3G01325, AT3G01326, AT3G01340, AT3G01400, AT3G01410,
AT3G01430, AT3G01490, AT3G01620, AT3G01660, AT3G01790, AT3G01880, AT3G01890, AT3G02070, AT3G02080, AT3G02190, AT3G02200, AT3G02420, AT3G02430, AT3G02468, AT3G02555, AT3G02560, AT3G02650, AT3G02670, AT3G02700, AT3G02760, AT3G02790, AT3G02832, AT3G02890, AT3G03030, AT3G03040,
AT3G03060, AT3G03130, AT3G03170, AT3G03230, AT3G03330, AT3G03456, AT3G03460, AT3G03500, AT3G03550, AT3G03610, AT3G03726, AT3G03730, AT3G03773, AT3G03852, AT3G03890, AT3G03920, AT3G03930, AT3G03940, AT3G03960, AT3G04050, AT3G04160, AT3G04230, AT3G04480, AT3G04485, AT3G04540,
AT3G04550, AT3G04640, AT3G04650, AT3G04660, AT3G04840, AT3G04920, AT3G04950, AT3G04980, AT3G04990, AT3G05060, AT3G05070, AT3G05100, AT3G05155, AT3G05280, AT3G05430, AT3G05500, AT3G05560, AT3G05620, AT3G05640, AT3G05755, AT3G05770, AT3G05932, AT3G05937, AT3G06200, AT3G06220,
AT3G06240, AT3G06280, AT3G06470, AT3G06600, AT3G06610, AT3G06680, AT3G06690, AT3G06700, AT3G06710, AT3G06760, AT3G06920, AT3G06950, AT3G06962, AT3G07030, AT3G07055, AT3G07110, AT3G07150, AT3G07170, AT3G07215, AT3G07230, AT3G07310, AT3G07400, AT3G07565, AT3G07580, AT3G07640,
AT3G07750, AT3G07760, AT3G07790, AT3G07850, AT3G07860, AT3G08610, AT3G08620, AT3G08636, AT3G08640, AT3G08740, AT3G08790, AT3G08810, AT3G08870, AT3G08880, AT3G08930, AT3G08943, AT3G08947, AT3G08960, AT3G09080, AT3G09085, AT3G09200, AT3G09380, AT3G09410, AT3G09500, AT3G09540,
AT3G09620, AT3G09630, AT3G09680, AT3G09700, AT3G09720, AT3G09730, AT3G09850, AT3G09860, AT3G10030, AT3G10060, AT3G10090, AT3G10116, AT3G10240, AT3G10310, AT3G10530, AT3G10540, AT3G10580, AT3G10750, AT3G10815, AT3G10820, AT3G10915, AT3G10950, AT3G10970, AT3G11160, AT3G11290,
AT3G11310, AT3G11350, AT3G11460, AT3G11470, AT3G11510, AT3G11620, AT3G11740, AT3G11773, AT3G11780, AT3G11830, AT3G11890, AT3G11964, AT3G12130, AT3G12170, AT3G12190, AT3G12210, AT3G12290, AT3G12385, AT3G12390, AT3G12440, AT3G12590, AT3G12640, AT3G12650, AT3G12760, AT3G12775,
AT3G12835, AT3G12860, AT3G12910, AT3G12940, AT3G13150, AT3G13160, AT3G13210, AT3G13223, AT3G13224, AT3G13226, AT3G13228, AT3G13275, AT3G13277, AT3G13280, AT3G13340, AT3G13430, AT3G13525, AT3G13580, AT3G13630, AT3G13662, AT3G13670, AT3G13674, AT3G13677, AT3G13680, AT3G13740,
AT3G13760, AT3G13800, AT3G13857, AT3G13900, AT3G13940, AT3G13990, AT3G14120, AT3G14140, AT3G14160, AT3G14200, AT3G14670, AT3G14700, AT3G14710, AT3G14750, AT3G14760, AT3G14830, AT3G14910, AT3G14970, AT3G15040, AT3G15080, AT3G15140, AT3G15356, AT3G15358, AT3G15359, AT3G15460,
AT3G15550, AT3G15590, AT3G15604, AT3G15605, AT3G15640, AT3G15720, AT3G15860, AT3G15900, AT3G16020, AT3G16040, AT3G16080, AT3G16200, AT3G16220, AT3G16230, AT3G16310, AT3G16580, AT3G16600, AT3G16650, AT3G16710, AT3G16740, AT3G16780, AT3G16880, AT3G16940, AT3G17030, AT3G17060,
AT3G17090, AT3G17100, AT3G17130, AT3G17225, AT3G17261, AT3G17450, AT3G17490, AT3G17500, AT3G17520, AT3G17530, AT3G17540, AT3G17550, AT3G17560, AT3G17570, AT3G17620, AT3G17626, AT3G17675, AT3G17845, AT3G17900, AT3G18020, AT3G18050, AT3G18120, AT3G18190, AT3G18210, AT3G18215,
AT3G18235, AT3G18240, AT3G18350, AT3G18470, AT3G18620, AT3G18640, AT3G18700, AT3G18720, AT3G18790, AT3G18800, AT3G18840, AT3G18957, AT3G18960, AT3G19000, AT3G19010, AT3G19070, AT3G19080, AT3G19230, AT3G19240, AT3G19360, AT3G19370, AT3G19440, AT3G19460, AT3G19508, AT3G19530,
AT3G19540, AT3G19595, AT3G19615, AT3G19630, AT3G19650, AT3G19740, AT3G19810, AT3G19870, AT3G19880, AT3G19890, AT3G19895, AT3G20010, AT3G20200, AT3G20220, AT3G20230, AT3G20240, AT3G20430, AT3G20490, AT3G20555, AT3G20610, AT3G20620, AT3G20680, AT3G20690, AT3G20710, AT3G20720,
AT3G20790, AT3G20850, AT3G20870, AT3G20885, AT3G20890, AT3G20920, AT3G20966, AT3G21000, AT3G21120, AT3G21130, AT3G21140, AT3G21300, AT3G21310, AT3G21330, AT3G21340, AT3G21470, AT3G21540, AT3G21570, AT3G21670, AT3G21710, AT3G21805, AT3G21810, AT3G22040, AT3G22142, AT3G22230,
AT3G22345, AT3G22350, AT3G22470, AT3G22580, AT3G22660, AT3G22670, AT3G22700, AT3G22710, AT3G22870, AT3G22920, AT3G23170, AT3G23260, AT3G23310, AT3G23325, AT3G23330, AT3G23390, AT3G23420, AT3G23460, AT3G23480, AT3G23570, AT3G23605, AT3G23620, AT3G23660, AT3G23700, AT3G23840,
AT3G23860, AT3G23870, AT3G23900, AT3G23930, AT3G23950, AT3G23955, AT3G23960, AT3G24020, AT3G24068, AT3G24070, AT3G24255, AT3G24260, AT3G24330, AT3G24490, AT3G24516, AT3G24570, AT3G24580, AT3G24612, AT3G24614, AT3G24615, AT3G24700, AT3G24820, AT3G24830, AT3G24850, AT3G24860,
AT3G25030, AT3G25090, AT3G25200, AT3G25460, AT3G25470, AT3G25550, AT3G25597, AT3G25680, AT3G25719, AT3G25720, AT3G25840, AT3G25910, AT3G26010, AT3G26050, AT3G26340, AT3G26390, AT3G26430, AT3G26490, AT3G26550, AT3G26580, AT3G26630, AT3G26730, AT3G26750, AT3G26760, AT3G26850,
AT3G26860, AT3G26922, AT3G26930, AT3G26934, AT3G27150, AT3G27230, AT3G27250, AT3G27320, AT3G27570, AT3G27835, AT3G27860, AT3G27900, AT3G27950, AT3G28040, AT3G28193, AT3G28223, AT3G28230, AT3G28270, AT3G28280, AT3G28330, AT3G28500, AT3G28570, AT3G28610, AT3G28630, AT3G28870,
AT3G28900, AT3G28918, AT3G29010, AT3G29070, AT3G29240, AT3G29260, AT3G29580, AT3G29633, AT3G29740, AT3G30160, AT3G30220, AT3G30222, AT3G30247, AT3G30370, AT3G30430, AT3G30705, AT3G31401, AT3G32896, AT3G32905, AT3G33393, AT3G41761, AT3G41762, AT3G41979, AT3G42060, AT3G42380,
AT3G42390, AT3G42628, AT3G42630, AT3G42660, AT3G42723, AT3G42728, AT3G42830, AT3G42860, AT3G43110, AT3G43170, AT3G43230, AT3G43240, AT3G43280, AT3G43290, AT3G43291, AT3G43340, AT3G43410, AT3G43540, AT3G43574, AT3G43590, AT3G43623, AT3G43710, AT3G43740, AT3G43940, AT3G43950,
AT3G43980, AT3G44060, AT3G44150, AT3G44170, AT3G44400, AT3G44510, AT3G44590, AT3G44740, AT3G44760, AT3G44810, AT3G44850, AT3G44960, AT3G44970, AT3G45040, AT3G45050, AT3G45190, AT3G45310, AT3G45320, AT3G45400, AT3G45420, AT3G45450, AT3G45460, AT3G45560, AT3G45630, AT3G45710,
AT3G45750, AT3G45760, AT3G45800, AT3G45935, AT3G46020, AT3G46050, AT3G46210, AT3G46220, AT3G46300, AT3G46360, AT3G46370, AT3G46390, AT3G46400, AT3G46730, AT3G46810, AT3G46840, AT3G46875, AT3G46901, AT3G46950, AT3G46960, AT3G47010, AT3G47080, AT3G47120, AT3G47130, AT3G47150,
AT3G47190, AT3G47342, AT3G47347, AT3G47348, AT3G47380, AT3G47590, AT3G47610, AT3G47650, AT3G47840, AT3G48060, AT3G48440, AT3G48510, AT3G48515, AT3G48570, AT3G48710, AT3G48800, AT3G48810, AT3G48840, AT3G48880, AT3G48960, AT3G49000, AT3G49020, AT3G49030, AT3G49080, AT3G49100,
AT3G49230, AT3G49350, AT3G49420, AT3G49440, AT3G49450, AT3G49460, AT3G49480, AT3G49520, AT3G49540, AT3G49601, AT3G49610, AT3G49630, AT3G49645, AT3G49725, AT3G49730, AT3G49740, AT3G49830, AT3G49910, AT3G49990, AT3G50050, AT3G50190, AT3G50370, AT3G50380, AT3G50690, AT3G50764,
AT3G50780, AT3G50825, AT3G50850, AT3G50940, AT3G51135, AT3G51140, AT3G51190, AT3G51265, AT3G51370, AT3G51410, AT3G51500, AT3G51510, AT3G51540, AT3G51644, AT3G51690, AT3G51720, AT3G51980, AT3G52040, AT3G52050, AT3G52072, AT3G52100, AT3G52210, AT3G52220, AT3G52240, AT3G52260,
AT3G52302, AT3G52330, AT3G52350, AT3G52520, AT3G52550, AT3G52580, AT3G52660, AT3G52690, AT3G52730, AT3G52748, AT3G52790, AT3G52920, AT3G52990, AT3G53190, AT3G53294, AT3G53370, AT3G53430, AT3G53440, AT3G53470, AT3G53560, AT3G53580, AT3G53630, AT3G53640, AT3G53650, AT3G53680,
AT3G53690, AT3G53840, AT3G53850, AT3G53860, AT3G53870, AT3G53890, AT3G53940, AT3G54060, AT3G54080, AT3G54085, AT3G54250, AT3G54390, AT3G54680, AT3G55020, AT3G55230, AT3G55240, AT3G55490, AT3G55540, AT3G55550, AT3G55570, AT3G55590, AT3G55600, AT3G55646, AT3G55680, AT3G55690,
AT3G55750, AT3G55900, AT3G55910, AT3G55930, AT3G55940, AT3G56020, AT3G56030, AT3G56290, AT3G56300, AT3G56310, AT3G56320, AT3G56330, AT3G56340, AT3G56408, AT3G56420, AT3G56430, AT3G56500, AT3G56510, AT3G56580, AT3G56610, AT3G56730, AT3G56770, AT3G56780, AT3G56790, AT3G56810,
AT3G56930, AT3G57000, AT3G57110, AT3G57157, AT3G57310, AT3G57320, AT3G57340, AT3G57360, AT3G57370, AT3G57420, AT3G57450, AT3G57470, AT3G57570, AT3G57620, AT3G57680, AT3G57780, AT3G57790, AT3G57840, AT3G57890, AT3G57930, AT3G57940, AT3G57958, AT3G57960, AT3G57990, AT3G58060,
AT3G58080, AT3G58090, AT3G58193, AT3G58196, AT3G58240, AT3G58260, AT3G58280, AT3G58330, AT3G58360, AT3G58370, AT3G58440, AT3G58450, AT3G58510, AT3G58560, AT3G58570, AT3G58676, AT3G58700, AT3G58830, AT3G58860, AT3G58877, AT3G58880, AT3G58890, AT3G58920, AT3G58950, AT3G58960,
AT3G58980, AT3G59130, AT3G59150, AT3G59160, AT3G59170, AT3G59190, AT3G59200, AT3G59230, AT3G59240, AT3G59270, AT3G59450, AT3G59470, AT3G59540, AT3G59630, AT3G59640, AT3G59740, AT3G59800, AT3G59830, AT3G59840, AT3G59845, AT3G60050, AT3G60060, AT3G60070, AT3G60080, AT3G60150,
AT3G60245, AT3G60410, AT3G60510, AT3G60590, AT3G60647, AT3G60770, AT3G60780, AT3G60790, AT3G61100, AT3G61200, AT3G61320, AT3G61340, AT3G61360, AT3G61678, AT3G61690, AT3G61715, AT3G61800, AT3G61810, AT3G61870, AT3G61898, AT3G61950, AT3G61980, AT3G62040, AT3G62050, AT3G62120,
AT3G62180, AT3G62240, AT3G62245, AT3G62260, AT3G62270, AT3G62320, AT3G62330, AT3G62336, AT3G62430, AT3G62450, AT3G62470, AT3G62780, AT3G62810, AT3G62840, AT3G62850, AT3G62900, AT3G62907, AT3G62970, AT3G62988, AT3G62990, AT3G63020, AT3G63070, AT3G63090, AT3G63240, AT3G63390,
AT3G63400, AT3G63510, AT4G00040, AT4G00070, AT4G00130, AT4G00160, AT4G00165, AT4G00170, AT4G00232, AT4G00234, AT4G00250, AT4G00320, AT4G00390, AT4G00467, AT4G00560, AT4G00651, AT4G00695, AT4G00810, AT4G00880, AT4G00893, AT4G00895, AT4G00905, AT4G00955, AT4G01000, AT4G01020,
AT4G01023, AT4G01040, AT4G01280, AT4G01355, AT4G01460, AT4G01590, AT4G01593, AT4G01640, AT4G01780, AT4G01960, AT4G01990, AT4G01995, AT4G02010, AT4G02040, AT4G02110, AT4G02180, AT4G02200, AT4G02210, AT4G02310, AT4G02320, AT4G02465, AT4G02550, AT4G02555, AT4G02610, AT4G02720,
AT4G02725, AT4G02840, AT4G02850, AT4G02880, AT4G02910, AT4G02930, AT4G02950, AT4G03000, AT4G03010, AT4G03038, AT4G03115, AT4G03120, AT4G03130, AT4G03135, AT4G03175, AT4G03180, AT4G03220, AT4G03295, AT4G03298, AT4G03380, AT4G03566, AT4G03570, AT4G03590, AT4G03600, AT4G03728,
AT4G03935, AT4G03965, AT4G04110, AT4G04190, AT4G04370, AT4G04480, AT4G04614, AT4G04670, AT4G04690, AT4G04760, AT4G04790, AT4G04925, AT4G04940, AT4G04980, AT4G05080, AT4G05140, AT4G05230, AT4G05250, AT4G05260, AT4G05270, AT4G05380, AT4G05523, AT4G05553, AT4G05620, AT4G06479,
AT4G06639, AT4G06676, AT4G07380, AT4G07932, AT4G08370, AT4G08450, AT4G08485, AT4G08510, AT4G08580, AT4G08593, AT4G08730, AT4G08740, AT4G08800, AT4G08874, AT4G08895, AT4G08940, AT4G08967, AT4G08990, AT4G09040, AT4G09110, AT4G09120, AT4G09190, AT4G09440, AT4G09780, AT4G09784
